Decreased palmar creases
Homo sapiens, Human Phenotype Ontology gene annotations

Poorly defined or shallow palmar creases.

Identifier: HP:0006184
Synonyms: Hypoplastic palmar creases; Poorly formed palmar creases; Shallow palm line; Shallow palmar creases
Parent terms: is a Aplasia/Hypoplasia of the palmar creases

Genes with this phenotype in their diseases (5):
- CHST14 (carbohydrate sulfotransferase 14): Musculocontractural Ehlers-Danlos syndrome (ORPHA:2953, very frequent)
- PIEZO2 (piezo type mechanosensitive ion channel component 2): arthrogryposis- oculomotor limitation-electroretinal anomalies syndrome (OMIM:108145, 3/3)
- AUTS2 (activator of transcription and developmental regulator AUTS2): autism spectrum disorder due to AUTS2 deficiency (OMIM:615834, 2/2); Autism spectrum disorder due to AUTS2 deficiency (ORPHA:352490, occasional)
- PLOD3 (procollagen-lysine,2-oxoglutarate 5-dioxygenase 3): bone fragility with contractures, arterial rupture, and deafness (OMIM:612394, 1/1)
- DSE (dermatan sulfate epimerase): Musculocontractural Ehlers-Danlos syndrome (ORPHA:2953, very frequent)
